GO term: female meiotic nuclear division
Species: Rattus norvegicus
Database: Gene Ontology annotations
Description: A cell cycle process by which the cell nucleus divides as part of a meiotic cell cycle in the female germline.
Identifier: GO:0007143
Parent terms: is a meiotic nuclear division; part of female gamete generation
Child terms with annotated genes: spindle assembly involved in female meiosis (13); female meiosis I (14); female meiosis II (2); female meiosis chromosome segregation (7); polar body extrusion after meiotic divisions (10)
Aspect: biological process
Evidence codes: IDA direct assay; IEA electronic annotation; IEP expression pattern; ISO sequence orthology; ISS sequence or structural similarity

Genes annotated directly (9):
- Ereg (epiregulin): involved in, IDA PMID:15459120
- Marf1 (meiosis regulator and mRNA stability factor 1): involved in, ISS; ISO
- Ncaph (non-SMC condensin I complex, subunit H): involved in, IEA; ISO
- Ncaph2 (non-SMC condensin II complex, subunit H2): involved in, ISO
- Plk1 (polo-like kinase 1): involved in, IEA
- Prkar1a (protein kinase cAMP-dependent type I regulatory subunit alpha): involved in, IEP PMID:12088872
- Rbm46 (RNA binding motif protein 46): involved in, IEA; ISO
- Top2a (DNA topoisomerase II alpha): involved in, ISO
- Wee2 (WEE2 oocyte meiosis inhibiting kinase): involved in, ISO

Genes annotated directly: acts upstream of or within, ISO (5):
- Sgo2 (shugoshin 2)
- Ppp2r1a (protein phosphatase 2 scaffold subunit A alpha)
- Atm (ATM serine/threonine kinase)
- Sycp2 (synaptonemal complex protein 2)
- Hsf1 (heat shock transcription factor 1)

Further genes annotated to more specific terms (37):
- Aurka (aurora kinase A)
- Brme1 (break repair meiotic recombinase recruitment factor 1)
- Ccnb2 (cyclin B2)
- Cdc25b (cell division cycle 25B)
- Cenpe (centromere protein E)
- Cenpv (centromere protein V)
- Dazl (deleted in azoospermia-like)
- Dcaf13 (DDB1 and CUL4 associated factor 13)
- Ddb1 (damage-specific DNA binding protein 1)
- Dmc1 (DNA meiotic recombinase 1)
- Fbxo5 (F-box protein 5)
- Fmn2 (formin 2)
- Hsf2bp (heat shock transcription factor 2 binding protein)
- Mastl (microtubule associated serine/threonine kinase-like)
- Mei1 (meiotic double-stranded break formation protein 1)
- Meikin (meiotic kinetochore factor)
- Meiob (meiosis specific with OB-fold)
- Meioc (meiosis specific with coiled-coil domain)
- Mlh1 (mutL homolog 1)
- Mlh3 (mutL homolog 3)
- Ndc80 (NDC80 kinetochore complex component)
- Orc4 (origin recognition complex, subunit 4)
- Pten (phosphatase and tensin homolog)
- Rhoa (ras homolog family member A)
- Septin1 (septin 1)
- Ska1 (spindle and kinetochore associated complex subunit 1)
- Ska2 (spindle and kinetochore associated complex subunit 2)
- Ska3 (spindle and kinetochore associated complex subunit 3)
- Spire1 (spire-type actin nucleation factor 1)
- Spire2 (spire-type actin nucleation factor 2)
- Sycp3 (synaptonemal complex protein 3)
- Trip13 (thyroid hormone receptor interactor 13)
- Ttk (Ttk protein kinase)
- Ubb (ubiquitin B)
- Wapl (WAPL cohesin release factor)
- Washc1 (WASH complex subunit 1)
- Washc5 (WASH complex subunit 5)
